positive regulation of vascular associated smooth muscle cell differentiation involved in phenotypic switching (GO:1905932)
Rattus norvegicus, miEAA, GO Annotations indirect mature

microRNAs (1):
rno-miR-145-5p
